# positive regulation of intracellular signal transduction (GO:1902533)

Organism: Danio rerio
Source: FishEnrichr library GO Biological Process GeneRIF
Set type: genes linked to the term through PubMed papers that mention both

Genes (10):
- amotl2a (angiomotin like 2a)
- cnpy1 (canopy FGF signaling regulator 1)
- ctnnb2 (catenin, beta 2)
- flna (filamin A, alpha (actin binding protein 280))
- lft1 (lefty1)
- lft2 (lefty2)
- myd88 (MYD88 innate immune signal transduction adaptor)
- ndr1 (nodal-related 1)
- ndr2 (nodal-related 2)
- vim (vimentin)
